Organism: Mus musculus
Source: MSigDB 2026.2.Mm, Mammalian Phenotype Ontology

Members (6):
Nr3c1, Ffar3, Bmal1, Npas2, Epas1, Egln3

Set: MP_DECREASED_CIRCULATING_NORADRENALINE_LEVEL
less than the normal blood amount of the hormone secreted by the adrenal medulla and acts as a neurotransmitter in the sympathetic peripheral nervous system and in some tracts of the CNS; noradrenaline is the demethylated biosynthetic precursor of epinephrine
Exact source: MP:0005664
